microRNA set: SEC61A2
Species: Homo sapiens
Database: miEAA, NPInter mature

microRNAs (27):
hsa-miR-885-3p hsa-miR-30b-3p hsa-miR-16-1-3p hsa-miR-655-3p hsa-miR-29b-1-5p hsa-miR-124-3p hsa-miR-380-3p hsa-miR-576-3p hsa-miR-628-3p hsa-miR-182-3p hsa-miR-4310 hsa-miR-526b-3p hsa-miR-3171 hsa-miR-569 hsa-miR-28-3p hsa-miR-342-3p hsa-miR-379-3p hsa-miR-4328 hsa-miR-338-3p hsa-miR-30c-1-3p hsa-miR-411-3p hsa-miR-30e-3p hsa-miR-30d-3p hsa-miR-29b-2-5p hsa-miR-196a-3p
hsa-miR-30a-3p hsa-miR-155-3p
